C11orf73
Homo sapiens, miEAA, NPInter mature

microRNAs (16):
hsa-miR-1236-3p, hsa-miR-1263, hsa-miR-2115-3p, hsa-miR-2116-3p, hsa-miR-216b-5p, hsa-miR-3065-3p, hsa-miR-384, hsa-miR-4268, hsa-miR-495-3p, hsa-miR-520g-3p, hsa-miR-520h, hsa-miR-548t-5p, hsa-miR-579-3p, hsa-miR-602, hsa-miR-888-3p, hsa-miR-889-3p
